mitochondrial DNA metabolic process
Candida parapsilosis CDC317, Gene Ontology annotations

The chemical reactions and pathways involving mitochondrial DNA.

Identifier: GO:0032042
Synonyms: mitochondrial DNA metabolism; mtDNA metabolic process; mtDNA metabolism
Parent terms: is a DNA metabolic process
Child terms with annotated genes: mitochondrial DNA repair (1); mitochondrion DNA recombination (1)
Aspect: biological process
Evidence codes: IEA electronic annotation

Genes annotated directly (1):
- CPAR2_204230 (multifunctional nuclease): acts upstream of or within, IEA

Further genes annotated to more specific terms (2):
MGM101, PIF1
